Compound: WAY-388294
Species: Homo sapiens
Database: Probes & Drugs

Targets (7):
- ALOX15 (arachidonate 15-lipoxygenase): biochemical pActivity 4.7
- LMNA (lamin A/C): biochemical pActivity 4.75
- MAPK1 (mitogen-activated protein kinase 1): biochemical pActivity 4.7
- MAPT (microtubule associated protein tau): biochemical pActivity 4.6
- POLB (DNA polymerase beta): biochemical pActivity 4.05
- RORC (RAR related orphan receptor C): biochemical pActivity 4.65
- TP53 (tumor protein p53): biochemical pActivity 4.7
